Organism: Homo sapiens
Source: SynGO

Annotated genes (5):
- USP8 (ubiquitin specific peptidase 8): PMID 25505317 (cultneuron, confocal, patchclamp, wb, rnai, overexpression)
- NEDD4 (NEDD4 E3 ubiquitin protein ligase): PMID 21148011 (cultneuron, confocal, generic, wb, rnai, overexpression)
- RNF19A (ring finger protein 19A, RBR E3 ubiquitin protein ligase): PMID 26553645 (intacttissue, patchclamp, msms, knockout)
- FBXO2 (F-box protein 2): PMID 15809437 (cultneuron, nonneuron, confocal, generic, overexpression, antibody)
- CDH1 (cadherin 1): PMID 21186356 (cultneuron, nonneuron, patchclamp, wb, rnai, overexpression)

Synaptic term: regulation of protein catabolic process at postsynapse, modulating synaptic transmission
GO term: GO:0099576
